nucleotide-excision repair
Bos taurus, Gene Ontology annotations

A DNA repair process in which a small region of the strand surrounding the damage is removed from the DNA helix as an oligonucleotide. The small gap left in the DNA helix is filled in by the sequential action of DNA polymerase and DNA ligase. Nucleotide excision repair recognizes a wide range of substrates, including damage caused by UV irradiation (pyrimidine dimers and 6-4 photoproducts) and chemicals (intrastrand cross-links and bulky adducts).

Identifier: GO:0006289
Synonyms: NER; pyrimidine-dimer repair, DNA damage excision
Parent terms: is a DNA repair
Child terms with annotated genes: pyrimidine dimer repair by nucleotide-excision repair (1); transcription-coupled nucleotide-excision repair (7); nucleotide-excision repair, preincision complex assembly (1); nucleotide-excision repair, DNA gap filling (4); nucleotide-excision repair involved in interstrand cross-link repair (1)
Aspect: biological process
Evidence codes: IBA biological aspect of ancestor; IEA electronic annotation; ISS sequence or structural similarity

Genes annotated directly (9):
- CETN2 (centrin 2): involved in, IBA; IEA
- DDB2 (damage specific DNA binding protein 2): involved in, ISS; IEA
- ERCC1 (ERCC excision repair 1, endonuclease non-catalytic subunit): involved in, IEA; ISS; IBA
- ERCC2 (ERCC excision repair 2, TFIIH core complex helicase subunit): involved in, IEA; ISS; IBA
- ERCC3 (ERCC excision repair 3, TFIIH core complex helicase subunit): involved in, IEA; ISS
- GTF2H2 (general transcription factor IIH, polypeptide 2, 44kDa): involved in, IEA; IBA
- GTF2H3 (general transcription factor IIH subunit 3): involved in, IEA; IBA
- NTHL1 (nth like DNA glycosylase 1): involved in, IBA; IEA
- TP53 (tumor protein p53): involved in, ISS

Genes annotated directly: involved in, IEA (16):
A0A3Q1LND7 XPC XPA MNAT1 OGG1 SLX4 METTL21E SIRT1 BRCA2 KAT5 GTF2H5 RAD23A GTF2H4 COMMD1 GTF2H1 RAD23B

Genes annotated directly: involved in, IBA (4):
A0A3Q1MGF7 A0A3Q1MFW6 BRIP1 FANCC

Further genes annotated to more specific terms (11):
ELOF1, ERCC4, ERCC6, ERCC8, LIG4, POLD1, POLD3, POLE, POLR2I, UVSSA, XAB2
